Phenotype: abnormal embryonic/fetal subventricular zone morphology
Species: Mus musculus
Database: Mouse Genome Informatics, Mammalian Phenotype annotations of single-gene genotypes
Description: any structural anomaly of the transient proliferative population of neurons that expands exponentially during late prenatal development; it is a continuous germinal zone distinct from the ventricular zone that surrounds the brain ventricles
Identifier: MP:0004274
Synonyms: abnormal embryonic subventricular zone; abnormal embryonic/foetal subventricular zone morphology
Parent terms: is a abnormal nervous system development
Child terms with annotated genes: abnormal medial ganglionic eminence morphology (6); abnormal lateral ganglionic eminence morphology (10)

Genes whose perturbation gives this phenotype (30):
- Top2b (topoisomerase (DNA) II beta): Top2b<tm2.1Jcw>/Top2b<tm2.1Jcw> PMID:12773624
- Gatad2b (GATA zinc finger domain containing 2B): Gatad2b<tm1a(EUCOMM)Hmgu>/Gatad2b<tm1a(EUCOMM)Hmgu> PMID:38238293; Gatad2b<tm1a(EUCOMM)Hmgu>/Gatad2b<+> PMID:38238293
- Arhgap11a (Rho GTPase activating protein 11A): Arhgap11a<em2(ARHGAP11B)Wbh>/Arhgap11a<+> PMID:33938018
- Apaf1 (apoptotic peptidase activating factor 1): Apaf1<tm1Her>/Apaf1<tm1Her> PMID:10656767
- Fkbp8 (FK506 binding protein 8): Fkbp8<tm1Kei>/Fkbp8<tm1Kei> PMID:18459960
- Frs2 (fibroblast growth factor receptor substrate 2): Frs2<tm1Schl>/Frs2<tm1Schl> PMID:16239343
- Itgb8 (integrin beta 8): Itgb8<tm1Lfr>/Itgb8<tm1Lfr> PMID:12050137
- Foxg1 (forkhead box G1): Foxg1<tm1M>/Foxg1<tm1M> PMID:7605629
- Pikfyve (phosphoinositide kinase, FYVE type zinc finger containing): Pikfyve<Gt(AT0926)Wtsi>/Pikfyve<Gt(AT0926)Wtsi> PMID:23047693
- Cux2 (cut-like homeobox 2): Cux2<tm1.1Nieto>/Cux2<tm1.1Nieto> PMID:18033766
- Wdfy3 (WD repeat and FYVE domain containing 3): Wdfy3<disc>/Wdfy3<disc> PMID:25198012
- Fezf1 (Fez family zinc finger 1): Fezf1<tm1Hibi>/Fezf1<tm1Hibi> PMID:16540508
- Celsr3 (cadherin, EGF LAG seven-pass G-type receptor 3): Celsr3<tm1Mrc>/Celsr3<tm1Mrc> PMID:19332558
- Sox11 (SRY (sex determining region Y)-box 11): Sox11<tm1.2Llei>/Sox11<tm1.2Llei> PMID:23483698
- Adgra2 (adhesion G protein-coupled receptor A2): Adgra2<tm1Cjku>/Adgra2<tm1Cjku> PMID:21071672
- Trp53bp2 (transformation related protein 53 binding protein 2): Trp53bp2<tm1Xlu>/Trp53bp2<tm1Xlu> PMID:20619750
- Shh (sonic hedgehog signaling molecule): Shh<tm1.1Rseg>/Shh<tm1.1Rseg> PMID:19287388
- Pantr2 (POU domain, class 3, transcription factor 3 adjacent noncoding transcript 2): Pantr2<tm1Vlcg>/Pantr2<tm1Vlcg> PMID:24381249
- Srrm4 (serine/arginine repetitive matrix 4): Srrm4<tm1b(EUCOMM)Wtsi>/Srrm4<tm1b(EUCOMM)Wtsi> PMID:25838543
- Cdk5rap2 (CDK5 regulatory subunit associated protein 2): Cdk5rap2<an>/Cdk5rap2<an> PMID:20460369
- Mir592 (microRNA 592): Mir592<em1Jzhan>/Mir592<em1Jzhan> PMID:35365601
- Patz1 (POZ (BTB) and AT hook containing zinc finger 1): Patz1<tm1Pchi>/Patz1<tm1Pchi> PMID:22886576
- Eml1 (echinoderm microtubule associated protein like 1): Eml1<tm1.2Ics>/Eml1<tm1.2Ics> PMID:31173351; Eml1<tm1.2Ics>/Eml1<+> PMID:31173351
- Dync1h1 (dynein cytoplasmic 1 heavy chain 1): Dync1h1<tm1.1Ics>/Dync1h1<+> PMID:36933672
- Robo1 (roundabout guidance receptor 1): Robo1<tm1Wian>/Robo1<tm1Wian> PMID:18054781
- Sptan1 (spectrin alpha, non-erythrocytic 1): Sptan1<Gt(RRQ171)Byg>/Sptan1<Gt(RRQ171)Byg> PMID:22159418
- Pax6 (paired box 6): Pax6<Sey>/Pax6<Sey> PMID:15548580; Pax6<Mhdaaey18>/Pax6<Mhdaaey18> PMID:15548580
- Htt (huntingtin): Htt<tm1Mem>/Htt<tm7Mem> PMID:9398841
- Ranbp1 (RAN binding protein 1): Ranbp1<Gt(S17-6E1)1.1Sor>/Ranbp1<Gt(S17-6E1)1.1Sor> PMID:25452572
- Phgdh (3-phosphoglycerate dehydrogenase): Phgdh<tm1.1Shfu>/Phgdh<tm1.1Shfu> PMID:14645240

Further genes annotated to more specific terms (10):
Nr2e1, Nosip, Ift88, Psen1, Ebf1, Gsx2, Id4, Prdm15, Vax1, Hhex
